Relations of Homo sapiens SRD5A1 in MSigDB transcription factor motif sets, through Pathway Commons

SRD5A1 has its expression controlled by ELK1.